# endocardial cushion morphogenesis

Organism: Homo sapiens
Source: Harmonizome dataset GO Biological Process Annotations 2023
Set type: biological process
Association: gene-biological process associations from curated gene annotations
Measurement: association by literature curation

The process in which the anatomical structure of the endocardial cushion is generated and organized. The endocardial cushion is a specialized region of mesenchymal cells that will give rise to the heart septa and valves. (Gene Ontology, GO_0003203)

Genes (22):
NOS3, BMPR1A, ACVR1, TBX20, TGFBR2, ISL1, NOTCH1, GATA5, APC, ENG, TBX2, BMP4, ACVRL1, HEY1, SOX9, BMP2, HEYL, TGFB2, MDM4, ADAMTS5, NOG, SMAD2

Link: http://amigo.geneontology.org/amigo/term/GO_0003203
